# oxidoreductase activity, acting on NAD(P)H, quinone or similar compound as acceptor

Organism: Arabidopsis thaliana
Source: Gene Ontology annotations
Aspect: molecular function
Evidence codes: IDA direct assay; IEA electronic annotation

Catalysis of an oxidation-reduction (redox) reaction in which NADH or NADPH acts as a hydrogen or electron donor and reduces a quinone or a similar acceptor molecule.

Genes annotated directly (1):
- FQR1 (flavodoxin-like quinone reductase 1): enables, IDA PMID:11842161

Genes annotated directly: enables, IEA (13):
- ndhA (NADH dehydrogenase subunit 1)
- ndhB (NADH dehydrogenase subunit 2)
- ndhC (NADH dehydrogenase subunit 3)
- ndhD (NADH dehydrogenase subunit 4)
- ndhE (NADH dehydrogenase subunit 4L)
- ndhH (NADH dehydrogenase subunit 7)
- ndhI (NADH dehydrogenase subunit I)
- ndhJ (NADH dehydrogenase subunit J)
- ndhK (NADH dehydrogenase subunit K)
- NdhL (inorganic carbon transport protein-like protein)
- NdhM (subunit NDH-M of NAD(P)H:plastoquinone dehydrogenase complex)
- NdhN (oxidoreductases, acting on NADH or NADPH, quinone or similar compound as acceptor)
- NdhO (NAD(P)H:plastoquinone dehydrogenase complex subunit O)

Further genes annotated to more specific terms (42):
AT1G16700, AT1G79010, AT2G07689, AT2G07751, AT2G07785, AT2G07786, AT3G07480, AT4G02580, AT4G27270, AT4G36750, AT5G11770, AT5G58800, AT5G61510, ATMDAR2, CI51, EMB1467, FRO1, LTO1, MDAR1, MDAR4, MDAR6, MDHAR, MTACP-1, mtACP2, nad4,
nad4L, nad6, nad7, NAD9, ND1, ND2, ND5, NDA1, NDA2, NDB1, NDB2, NDB3, NDB4, NDC1, ndhF, ndhG, NQR

Identifier: GO:0016655
Parent terms: is a oxidoreductase activity, acting on NAD(P)H
Child terms with annotated genes: NAD(P)H dehydrogenase (quinone) activity (13); quinone reductase (NADPH) activity (1); NADH dehydrogenase (ubiquinone) activity (30); monodehydroascorbate reductase (NADH) activity (5)
